A431
Homo sapiens, Harmonizome dataset Sanger Dependency Map Cancer Cell Line Proteomics

Link: https://cellmodelpassports.sanger.ac.uk/passports/SIDM00995
Set type: cell line
Association: gene-cell line associations by differential expression of genes across cell lines
Measurement: protein expression by mass spectrometry

Higher abundance (99):
- ABCC5 (ATP binding cassette subfamily C member 5)
- AHCTF1 (AT-hook containing transcription factor 1)
- AIFM2 (AIF family member 2, ferroptosis suppressor)
- ANKHD1 (ankyrin repeat and KH domain containing 1)
- ARL6IP6 (ARF like GTPase 6 interacting protein 6)
- ATP1A1 (ATPase Na+/K+ transporting subunit alpha 1)
- ATP1A3 (ATPase Na+/K+ transporting subunit alpha 3)
- ATP1B3 (ATPase Na+/K+ transporting subunit beta 3)
- ATP4A (ATPase H+/K+ transporting subunit alpha)
- CDH3 (cadherin 3)
- CELSR1 (cadherin EGF LAG seven-pass G-type receptor 1)
- CENPB (centromere protein B)
- CSNK1A1 (casein kinase 1 alpha 1)
- CTNND1 (catenin delta 1)
- CYB5R1 (cytochrome b5 reductase 1)
- DCTN4 (dynactin subunit 4)
- DKC1 (dyskerin pseudouridine synthase 1)
- DLG1 (discs large MAGUK scaffold protein 1)
- DNAJC2 (DnaJ heat shock protein family (Hsp40) member C2)
- DSC3 (desmocollin 3)
- DSG2 (desmoglein 2)
- DSN1 (DSN1 component of MIS12 kinetochore complex)
- DSP (desmoplakin)
- EGFR (epidermal growth factor receptor)
- EPPK1 (epiplakin 1)
- ERI3 (ERI1 exoribonuclease family member 3)
- ERMP1 (endoplasmic reticulum metallopeptidase 1)
- EVPL (envoplakin)
- FYTTD1 (forty-two-three domain containing 1)
- GAR1 (GAR1 ribonucleoprotein)
- GLUD1 (glutamate dehydrogenase 1)
- IGF1R (insulin like growth factor 1 receptor)
- ITGA6 (integrin subunit alpha 6)
- JUNB (JunB proto-oncogene, AP-1 transcription factor subunit)
- JUP (junction plakoglobin)
- KHK (ketohexokinase)
- KIF14 (kinesin family member 14)
- KLHL7 (kelch like family member 7)
- KRT10 (keratin 10)
- KRT14 (keratin 14)
- KRT15 (keratin 15)
- KRT16 (keratin 16)
- KRT17 (keratin 17)
- KRT4 (keratin 4)
- KRT5 (keratin 5)
- KRT6B (keratin 6B)
- KRT80 (keratin 80)
- LAMB3 (laminin subunit beta 3)
- LAMC2 (laminin subunit gamma 2)
- LOC105371061
- LOC105371637 (uncharacterized LOC105371637)
- LRRC1 (leucine rich repeat containing 1)
- LUZP1 (leucine zipper protein 1)
- LY6D (lymphocyte antigen 6 family member D)
- MRI1 (methylthioribose-1-phosphate isomerase 1)
- MTR (5-methyltetrahydrofolate-homocysteine methyltransferase)
- MYO1B (myosin IB)
- NDUFB6 (NADH:ubiquinone oxidoreductase subunit B6)
- NOC3L (NOC3 like DNA replication regulator)
- NOLC1 (nucleolar and coiled-body phosphoprotein 1)
- NOP10 (NOP10 ribonucleoprotein)
- NUP107 (nucleoporin 107)
- NUP133 (nucleoporin 133)
- OR8B8 (olfactory receptor family 8 subfamily B member 8)
- P3H4 (prolyl 3-hydroxylase family member 4 (inactive))
- PHLDA1 (pleckstrin homology like domain family A member 1)
- PHLDA2 (pleckstrin homology like domain family A member 2)
- PHLDA3 (pleckstrin homology like domain family A member 3)
- PKP1 (plakophilin 1)
- PKP3 (plakophilin 3)
- PPFIA1 (PPFI scaffold protein A1)
- PPP2R1B (protein phosphatase 2 scaffold subunit Abeta)
- PTGFRN (prostaglandin F2 receptor inhibitor)
- PTK7 (protein tyrosine kinase 7 (inactive))
- RAB7A (RAB7A, member RAS oncogene family)
- RAE1 (ribonucleic acid export 1)
- RAP2B (RAP2B, member of RAS oncogene family)
- RBM15 (RNA binding motif protein 15)
- RCC1 (regulator of chromosome condensation 1)
- REEP3 (receptor accessory protein 3)
- RGS19 (regulator of G protein signaling 19)
- RRM1 (ribonucleotide reductase catalytic subunit M1)
- RRP1 (ribosomal RNA processing 1)
- RRP8 (ribosomal RNA processing 8)
- SMC5 (structural maintenance of chromosomes 5)
- SNRPD1 (small nuclear ribonucleoprotein D1 polypeptide)
- SON (SON DNA and RNA binding protein)
- SRGAP2 (SLIT-ROBO Rho GTPase activating protein 2)
- STX6 (syntaxin 6)
- SYTL1 (synaptotagmin like 1)
- TATDN1 (TatD DNase domain containing 1)
- TBL3 (transducin beta like 3)
- TIPE3 (TNF alpha induced protein 8 like 3)
- TRABD (TraB domain containing)
- USP24 (ubiquitin specific peptidase 24)
- XPO7 (exportin 7)
- ZBTB7A (zinc finger and BTB domain containing 7A)
- ZDHHC5 (zDHHC palmitoyltransferase 5)
- ZFPL1 (zinc finger protein like 1)

Lower abundance (100):
- ABCE1 (ATP binding cassette subfamily E member 1)
- ABCF3 (ATP binding cassette subfamily F member 3)
- ARCN1 (archain 1 coat protein complex I subunit delta)
- ARL6IP4 (ARF like GTPase 6 interacting protein 4)
- ARMC6 (armadillo repeat containing 6)
- C8orf82 (chromosome 8 open reading frame 82)
- CAND2 (cullin associated and neddylation dissociated 2 (putative))
- CDK5R2 (cyclin dependent kinase 5 regulatory subunit 2)
- CNOT1 (CCR4-NOT transcription complex subunit 1)
- COA6 (cytochrome c oxidase assembly factor 6)
- COPZ1 (coat protein complex I subunit zeta 1)
- CUL5 (cullin 5)
- DHX30 (DExH-box helicase 30)
- DNMT1 (DNA methyltransferase 1)
- DYNLL2 (dynein light chain LC8-type 2)
- EEF1A2 (eukaryotic translation elongation factor 1 alpha 2)
- EIF2B3 (eukaryotic translation initiation factor 2B subunit gamma)
- EIF3G (eukaryotic translation initiation factor 3 subunit G)
- EIF4A1 (eukaryotic translation initiation factor 4A1)
- EIF4H (eukaryotic translation initiation factor 4H)
- EIF5A (eukaryotic translation initiation factor 5A)
- EZH2 (enhancer of zeste 2 polycomb repressive complex 2 subunit)
- FARSA (phenylalanyl-tRNA synthetase subunit alpha)
- FKBP3 (FKBP prolyl isomerase 3)
- FSTL1 (follistatin like 1)
- GAPDH (glyceraldehyde-3-phosphate dehydrogenase)
- GLCE (glucuronic acid epimerase)
- GNB4 (G protein subunit beta 4)
- GTF2H1 (general transcription factor IIH subunit 1)
- HACL1 (2-hydroxyacyl-CoA lyase 1)
- HLTF (helicase like transcription factor)
- KIF23 (kinesin family member 23)
- KIF2A (kinesin family member 2A)
- KIF2C (kinesin family member 2C)
- LINC00919 (long independently transcribed non-coding RNA 919)
- LRRK1 (leucine rich repeat kinase 1)
- MAD1L1 (mitotic arrest deficient 1 like 1)
- MED20 (mediator complex subunit 20)
- MED30 (mediator complex subunit 30)
- MIR6812 (microRNA 6812)
- NDRG3 (NDRG family member 3)
- NTMT1 (N-terminal Xaa-Pro-Lys N-methyltransferase 1)
- PAFAH1B2 (platelet activating factor acetylhydrolase 1b catalytic subunit 2)
- PAK2 (p21 (RAC1) activated kinase 2)
- PBDC1 (polysaccharide biosynthesis domain containing 1)
- PDAP1 (PDGFA associated protein 1)
- PDE12 (phosphodiesterase 12)
- PDXK (pyridoxal kinase)
- PFDN1 (prefoldin subunit 1)
- PFDN2 (prefoldin subunit 2)
- PFDN6 (prefoldin subunit 6)
- PFN1 (profilin 1)
- POLR1G (RNA polymerase I subunit G)
- PPIA (peptidylprolyl isomerase A)
- PPIL3 (peptidylprolyl isomerase like 3)
- PPM1G (protein phosphatase, Mg2+/Mn2+ dependent 1G)
- PPP1R7 (protein phosphatase 1 regulatory subunit 7)
- PPP2CA (protein phosphatase 2 catalytic subunit alpha)
- PRPSAP1 (phosphoribosyl pyrophosphate synthetase associated protein 1)
- PSMA1 (proteasome 20S subunit alpha 1)
- PSMA4 (proteasome 20S subunit alpha 4)
- PSMA5 (proteasome 20S subunit alpha 5)
- PSMA6 (proteasome 20S subunit alpha 6)
- PSMA7 (proteasome 20S subunit alpha 7)
- PSMB2 (proteasome 20S subunit beta 2)
- PSMB3 (proteasome 20S subunit beta 3)
- PSMB5 (proteasome 20S subunit beta 5)
- PSMB6 (proteasome 20S subunit beta 6)
- PSMB7 (proteasome 20S subunit beta 7)
- PSMC2 (proteasome 26S subunit, ATPase 2)
- PSMC3 (proteasome 26S subunit, ATPase 3)
- PSMC4 (proteasome 26S subunit, ATPase 4)
- PSMC6 (proteasome 26S subunit, ATPase 6)
- PSMD1 (proteasome 26S subunit, non-ATPase 1)
- PSMD4 (proteasome 26S subunit ubiquitin receptor, non-ATPase 4)
- PTPN11 (protein tyrosine phosphatase non-receptor type 11)
- PUM1 (pumilio RNA binding family member 1)
- RANBP3 (RAN binding protein 3)
- RBM12 (RNA binding motif protein 12)
- RECQL (RecQ like helicase)
- RPA3 (replication protein A3)
- RPAP1 (RNA polymerase II associated protein 1)
- RTF1 (RTF1 homolog, Paf1/RNA polymerase II complex component)
- SCAF8 (SR-related CTD associated factor 8)
- SMAP2 (small ArfGAP2)
- TLE3 (TLE family member 3, transcriptional corepressor)
- TMX4 (thioredoxin related transmembrane protein 4)
- TNPO1 (transportin 1)
- TOMM34 (translocase of outer mitochondrial membrane 34)
- TRIP4 (thyroid hormone receptor interactor 4)
- TRMT2B (tRNA methyltransferase 2B)
- TUBA4B (tubulin alpha 4b)
- TUBB3 (tubulin beta 3 class III)
- TUBB4B (tubulin beta 4B class IVb)
- TXNRD1 (thioredoxin reductase 1)
- UBFD1 (ubiquitin family domain containing 1)
- UBL4A (ubiquitin like 4A)
- UFM1 (ubiquitin fold modifier 1)
- VPS4A (vacuolar protein sorting 4 homolog A)
- YWHAE (tyrosine 3-monooxygenase/tryptophan 5-monooxygenase activation protein epsilon)
